Organism: Rattus norvegicus
Source: Rat Genome Database disease ontology annotations
Evidence codes: IDA direct assay; ISO sequence orthology; ISS sequence or structural similarity

Genes annotated directly (17):
- Akr1d1 (aldo-keto reductase family 1, member D1): ISO from CTD PMID:18624455
- Alad (aminolevulinate dehydratase): treatment, IDA PMID:3679087
- Alas2 (5'-aminolevulinate synthase 2): severity, ISO PMID:16446107
- B2m (beta-2 microglobulin): ISS from MouseDO
- Bmp2 (bone morphogenetic protein 2): ISO from CTD
- Bmp6 (bone morphogenetic protein 6): ISO from CTD PMID:19252486
- Cp (ceruloplasmin): ISO from CTD PMID:17258727
- Hamp (hepcidin antimicrobial peptide): ISO PMID:12469120; ISO from ClinVar PMID:12915468; ISO from CTD PMID:16574947
- Hfe (homeostatic iron regulator): ISO PMID:10194428; ISO from ClinVar PMID:10381492; ISO from CTD PMID:11050162; 4 more
- Hjv (hemojuvelin BMP co-receptor): ISO PMID:14647275; ISO from CTD PMID:16868025
- Hmox1 (heme oxygenase 1): ISS from MouseDO
- Hp (haptoglobin): ISO from CTD PMID:16597321
- Myo18a (myosin XVIIIa): ISO from ClinVar
- Slc11a2 (solute carrier family 11 member 2): ISO from CTD PMID:11439223
- Slc40a1 (solute carrier family 40 member 1): ISO from CTD PMID:16457665
- Tfr2 (transferrin receptor 2): ISO from ClinVar PMID:10802645; ISO PMID:10802645; ISO from ClinVar PMID:11313241; 1 more
- Tnf (tumor necrosis factor): ISO PMID:11389006; ISO from CTD PMID:16793930; ISO PMID:16793930

Further genes annotated to more specific terms (5):
Fth1, Piga, Scn2a, Smc1a, Stat1

Disease: hemochromatosis
A metal metabolism disorder characterized by the accumulation of iron in various organs of the body.
Identifier: DOID:2352
Synonyms: bronzed cirrhosis; bronze diabetes; Familial Hemochromatoses; Familial Hemochromatosis; Genetic Hemochromatoses; Genetic Hemochromatosis
Parent terms: is a metal metabolism disorder; is a Iron Overload
Child terms with annotated genes: hemochromatosis type 4 (1); hemochromatosis type 1 (4); hemochromatosis type 3 (1); hemochromatosis type 5 (2); hemochromatosis type 2 (3); Neonatal Hemochromatosis (4); NEURODEVELOPMENTAL DISORDER WITH EPILEPSY AND HEMOCHROMATOSIS (1)
